Organism: Sus scrofa
Source: Gene Ontology annotations
Aspect: biological process
Evidence codes: IEA electronic annotation

Genes annotated directly (1):
- SEMA4C (semaphorin 4C): involved in, IEA

Further genes annotated to more specific terms (1):
CEND1

GO term: cell migration in hindbrain
The orderly movement of a cell that will reside in the hindbrain.
Identifier: GO:0021535
Parent terms: is a cell migration; part of hindbrain development
Child terms with annotated genes: hindbrain radial glia guided cell migration (1)
